Multiple congenital contractures
Homo sapiens, Enrichr library Rare Diseases AutoRIF ARCHS4 Predictions

Set type: genes associated with a disease
Resource: https://amp.pharm.mssm.edu/geneshot/

Genes (200):
ABL1, AC013461.1, ACTA1, ACTN2, ADGRA2, ADSS1, AGL, ALPK3, AMPD1, ANKRD23, ANKRD52, APOBEC2, ARHGEF17, ASB10, ASB2, ASB5, ATP2A1, ATP2A2, BIN1, C10orf71, CA3, CACNA1S, CACNG1, CALML6, CAND2,
CASQ1, CAVIN4, CDC42BPB, CH17-472G23.4, CKM, CKMT2, CMYA5, CNOT12, COL16A1, COL5A1, COQ8A, CORO6, COX6A2, CRAT, CSRP3, CTIF, DAG1, DCAF6, DES, DHRS7C, DUSP13B, DVL1, EFEMP2, EHD2, ENO3,
FBP2, FHL1, FHL3, FITM1, FKBP10, FLII, FSTL1, FXYD1, FYCO1, GPC1, GYS1, H6PD, HDLBP, HJV, HSPB2-C11orf52, HSPB6, HSPB8, ITGA7, JPH2, KCNJ12, KIF13A, KIF1C, KLHL38, KLHL40, KLHL41,
LAMB1, LAMB2, LAMC1, LDB3, LDHD, LMOD2, LRP1, LRRC14B, LRRC39, MAP4, MAST2, MB, MFN2, MPRIP, MRC2, MXRA8, MYADML2, MYBPC1, MYBPC2, MYF6, MYH2, MYL1, MYL11, MYLK2, MYO18A,
MYO18B, MYO1C, MYOM1, MYOM2, MYOM3, MYOT, MYOZ1, MYPN, NDST1, NEB, NFE2L1, NFIC, NFIX, NID1, NOMO1, NRAP, NT5C1A, OBSCN, OGDH, OPTN, PACSIN3, PARVA, PDE4DIP, PDGFRB, PDLIM3,
PEBP4, PERM1, PFKM, PGAM2, PGM1, PLPP7, PPDPFL, PPP1R3A, PPP1R3C, PRKACA, PRKAG3, PROB1, PYGM, RAB11FIP5, RBM24, RP11-766F14.2, RPL3L, RPL7P3, RYR1, SAMD4A, SCN4A, SEC61A1, SEMA6C, SETD7, SGCA,
SGCG, SH3PXD2A, SHISA4, SLC12A4, SLC20A2, SLN, SMCO1, SMPX, SMTN, SMTNL1, SMTNL2, SMYD1, SNTA1, SPEG, SPTBN1, SRL, STAC3, STYXL2, SVIL, SYNM, SYNPO, SYPL2, TAOK2, TCAP, TCEA3,
TEAD1, TIMP2, TMEM38A, TMOD4, TNNC1, TNNC2, TNNI1, TNNI2, TNNT1, TNNT3, TNS2, TOM1L2, TPM2, TRDN, TRIM54, TSPAN9, TXLNB, UCP3, UNC45B, USP13, VGLL2, XIRP2, ZBTB47, ZC3H7B, ZCCHC24
